Organism: Homo sapiens
Source: Harmonizome dataset TISSUES Curated Tissue Protein Expression Evidence Scores
Set type: tissue
Association: protein-tissue associations by integrating evidence from manual literature curation
Measurement: association by literature curation

Genes (10):
- MS4A7 (membrane spanning 4-domains A7)
- FZR1 (fizzy and cell division cycle 20 related 1)
- COMMD5 (COMM domain containing 5)
- PPP1R8 (protein phosphatase 1 regulatory subunit 8)
- KCNJ16 (potassium inwardly rectifying channel subfamily J member 16)
- ZNF692 (zinc finger protein 692)
- VPS29 (VPS29 retromer complex component)
- PKIG (cAMP-dependent protein kinase inhibitor gamma)
- SNX15 (sorting nexin 15)
- CASR (calcium sensing receptor)

Set: parathyroid gland
Any of usually four small endocrine glands that are adjacent to or embedded in the thyroid gland and produce parathyroid hormone. (BRENDA Tissue and Enzyme Source Ontology, BTO_0000997)
